# NONHSAG009552

Organism: Homo sapiens
Source: miEAA, NPInter mature

microRNAs (7):
hsa-miR-216a-3p, hsa-miR-217-5p, hsa-miR-25-3p, hsa-miR-367-3p, hsa-miR-381-3p, hsa-miR-486-3p, hsa-miR-92b-3p
